Organism: Mus musculus
Source: MSigDB 2026.2.Mm, Mammalian Phenotype Ontology

Members (14):
- Ednra (endothelin receptor type A)
- Tcof1 (treacle ribosome biogenesis factor 1)
- Kl (klotho)
- Cebpb (CCAAT/enhancer binding protein beta)
- Trps1 (transcriptional repressor GATA binding 1)
- Lmna (lamin A)
- Crkl (Crk like proto-oncogene, adaptor protein)
- Runx2 (runt related transcription factor 2)
- Chrd (chordin)
- Tbx1 (T-box 1)
- Idua (iduronidase, alpha-L)
- Gja1 (gap junction protein, alpha 1)
- Fgfr2 (fibroblast growth factor receptor 2)
- Zmpste24 (zinc metallopeptidase, STE24)

Set: MP_ABNORMAL_ZYGOMATIC_ARCH_MORPHOLOGY
any structural anomaly of the bony arch in vertebrates that extends along the side or front of the skull beneath the eye socket and is formed by the temporal process of the zygomatic bone and the zygomatic process of the temporal bone
Exact source: MP:0004469
